CD82
Homo sapiens, miEAA, miRTarBase mature

microRNAs (15):
- hsa-miR-129-5p
- hsa-miR-130b-5p
- hsa-miR-1470
- hsa-miR-197-3p
- hsa-miR-362-3p
- hsa-miR-3672
- hsa-miR-4294
- hsa-miR-4652-3p
- hsa-miR-4667-3p
- hsa-miR-4743-3p
- hsa-miR-4753-3p
- hsa-miR-6793-3p
- hsa-miR-6864-3p
- hsa-miR-6888-3p
- hsa-miR-8055
